Organism: Homo sapiens
Source: ChEA3 tissue library, fibroblast
Content: genes co-expressed with the factor in samples of this tissue

Co-expressed genes (300):
RPS4Y1, DDX3Y, UTY, USP9Y, EIF1AY, CTD-2224J9.4, RP11-479O9.3, RP11-428G5.1, NLGN4Y, KDM5D, AC007237.2, TXLNGY, RP11-277I20.2, MTCO1P14, ATP11C, MT1B, MTND2P8, RP11-715F3.1, ELL2, SEC31A, RSPH10B, RPSAP38, RP11-702C7.2, ZNF337, RP11-263C16.2,
RPL37P4, RSPH10B2, SEPTIN2P1, RP11-666A8.11, MTCO1P3, HIPK4, KCNV2, TBX5, EIF4A1P11, EYA3, RPS26P43, CDK8, RPL5P11, DTD2, ZNF518B, TWSG1, GATA2, RPL35AP35, RP6-22P16.1, SLIT2, RHOQP3, PSMC1P5, ELF5, RP11-476B13.2, RPL5P32,
MTCYBP16, RP11-4M23.4, EEF1A1P20, MTCYBP7, NUB1, RP11-1110J8.1, STAT2, ATP5MGL, CTD-2501B8.1, KANSL1, ZNF516, FIZ1, CDC42BPA, H3P36, FPR2, VGLL3, ZZZ3, MT1P3, NYAP2, ZNF621, PLEKHA2, ZBTB38, AAK1, RPL7AP8, RP11-490D19.8,
RPL7P58, MTCO2P2, RP11-665C16.9, ANKRD40, INPP4B, CTC-498M16.3, RP11-497K15.1, PTGR3, SEC14L4, ADAMTS6, COL6A4P1, RP5-1042K10.12, RP13-279N23.2, PRKCA, DSEL, SAMD8, MOB1A, CSNK1A1, MIER1, SLFN12, IL23R, SLC39A9, GRIK2, DOCK5, SNRPCP20,
AGGF1P1, HMGB1P41, CTB-134H23.3, MAB21L1, LIMA1, TP53BP1, OXTR, RBMS3, AC006335.11, LARP4B, RP11-809N8.5, LIMCH1, OTUD4P1, SLC22A11, PRKD1, AC005336.5, ARID5B, GPATCH2L, NAV3, PTPN13, OSER1, TBC1D24, RNF207, IQGAP1, WNT5A,
TAPBP, NAPG, RP11-111F16.2, DPYSL2, RP4-633I8.3, ID4, JAK3, RP13-254B10.1, PIKFYVE, AC240274.1, MDS2, TNFRSF11B, FBXL7, MAGOH3P, VSIG1, RPS16P5, MTMR10, RP11-369K16.1, DDAH1, DNAJC13, CPHL1P, UGCG, PCDHGA8, PTMAP1, USF3,
RP11-550A18.1, CACNA1C, TOR1AIP2, RPS18P13, WHAMM, GPR22, ERBIN, ACOX1, RP5-1099C19.2, GLRXP3, MRPS36P5, RP11-352E6.2, TIAM2, KRT18P7, FYCO1, BDP1, ZC3H11A, ATP2B4, DNAJC3, DNAH1, VSX1, LSM6P2, RP11-288E14.2, CRIM1, RAB21,
SETX, RP11-420A21.1, NFIB, SGSM1, SEPTIN10, TM4SF20, RP11-690D19.1, ATRX, FAM197Y2, SMAD2, TATDN1, USP53, GOLGA6L1, ZNF827, SEPTIN11, CTD-3066C23.1, SLFN5, TEAD1, PRDM2, SNRNP48, MT1L, ATP5F1EP2, RP11-218F4.2, PKD2, MTCO1P18,
GAPDHP28, DIPK2A, AC005086.1, RP11-267J23.4, KCNC2, CDK6, TMF1, SIM1, EDEM1, TMIGD2, RP11-553K23.2, HP, RPL5P8, PSMC1P2, SNRPEP2, NBPF14, RP11-158L12.2, RP11-453E17.4, TMEM105, RP11-1085N6.1, AC016142.1, AC104981.1, AL133335.1, PHYHD1, PRKY,
ATXN1, CEMIP2, CEACAM22P, LMNTD1, ARHGAP42P5, CNOT2, EP400P1, MINDY2, RP11-100G15.12, ANKRD28, DST, SHCBP1L, BICC1, TCIM, NXN, CR1, AGGF1P2, EFCAB14, WASHC4, KRT42P, RP11-385J1.3, ANKRD36BP1, MYCBP2, C2orf80, MTND2P9,
IGHVII-23-1, STMND1, SOS2, KLRC1, FGF22, ODAD2, LIX1L, EIF5A2, AL365202.1, PRRG4, ADAMTS1, NBPF10, KIAA0232, NOS2P3, KIAA1614, HNRNPA1P2, NGF, PAEP, EEF1GP1, HERC2P4, TASL, CAGE1, PRXL2C, RPL21P4, LAP3P2,
RPL29P7, DUOX1, XPC, GLIS3, PTPN7, GNE, TNFSF14, TNS3, SH3RF1, NBPF15, RP11-546M4.1, CCL22, RP11-336N8.2, SLC47A2, PTEN, CTB-159G17.3, CHP1, AP000769.1, RP11-466F5.6, GRK7, EIF4EP2, SPCS2P4, ZBED6, HECA, TIPARP

Transcription factor: ZFY (zinc finger protein Y-linked)
